GO term: positive regulation of catalytic activity
Species: Xenopus laevis
Database: Gene Ontology annotations
Description: Any process that activates or increases the activity of an enzyme.
Identifier: GO:0043085
Synonyms: positive regulation of enzyme activity; up regulation of enzyme activity; up-regulation of enzyme activity; upregulation of enzyme activity
Parent terms: is a positive regulation of molecular function; is a regulation of catalytic activity
Child terms with annotated genes: positive regulation of kinase activity (8); positive regulation of hydrolase activity (5); positive regulation of ligase activity (1); positive regulation of ubiquitin-protein transferase activity (2); positive regulation of polynucleotide adenylyltransferase activity (2)
Aspect: biological process
Evidence codes: ISS sequence or structural similarity

Genes annotated directly (3):
- phactr4.S (phosphatase and actin regulator 4 S homeolog): acts upstream of or within, ISS
- azin2.S (antizyme inhibitor 2 S homeolog): acts upstream of or within, ISS
- phactr4.L (phosphatase and actin regulator 4 L homeolog): acts upstream of or within, ISS

Further genes annotated to more specific terms (18):
atpsckmt.S dennd1a.S dvl2.L fzd4.S pabpn1.L pabpn1.S pik3r5.S rap1gds1.L rap1gds1.S rgs1.L spdyc.L spdyc.S tifa.S topbp1.L traf6.L traf6.S ube2s.L ube2s.S
